Organism: Homo sapiens
Source: Harmonizome dataset DISEASES Text-mining Gene-Disease Association Evidence Scores
Set type: disease
Association: gene-disease associations from automated text-mining of biomedical literature
Measurement: association by text-mining

Genes (56):
BSG TMPRSS11D H3C7 H3C4 H3C8 H3C11 H3C2 H3C12 H3C1 H3C3 H3C10 H3C6 PTPRN2 MYLIP IL13RA2 TLN1 TOP3A BCAM FANCL IFNB1 CDAN1 AIM2 EGFR MX2 NF1
WNT2 MARK3 CHRM3 SEM1 WNT1 H3-3B H3-3A EEF2 EPHA2 TOP1 SLC35A2 TNFSF10 TNS1 MGMT CLU UGT1A6 PMEL PDGFB TP53 CD276 GLS2 UGT1A1 PKLR CDH2 CDKN2A
ERBB2 ODC1 IDH1 SMUG1 PKM PTCH1

Set: brain stem glioma
